# right atrial isomerism

Organism: Xenopus laevis
Source: Alliance of Genome Resources disease annotations
Evidence codes: IEA electronic annotation

A visceral heterotaxy that is characterized by complete atrioventricular septal defect with a common atrium and univentricular AV connection, total anomalous pulmonary drainage, and transposition or malposition of the great arteries and that has material basis in homozygous mutation in the GDF1 gene on chromosome 19p12.

Associated genes (1):
- gdf1.S (growth differentiation factor 1 S homeolog): implicated via orthology, IEA based on GDF1 (Hsa)

Identifier: DOID:0060856
Synonyms: Ivemark syndrome; right atrial isomerisms; right atrial isomerism with asplenia
Parent terms: is a visceral heterotaxy; is a autosomal recessive disease
